# Dopaminergic neurogenesis

Organism: Homo sapiens
Source: Harmonizome dataset WikiPathways Pathways 2024
Set type: pathway
Association: protein-pathway associations from curated pathways
Measurement: association by literature curation

Genes (30):
WNT1, MSX1, SHH, EN2, NR4A2, SLC6A3, ASCL1, GBX2, CDKN1C, LMX1A, FGF8, DDC, ALDH1A1, STAT3, RET, NEUROD1, TH, TGFB1, GLI1, NEUROG2, PITX3, OTX2, LMX1B, NKX2-2, SOX2,
NKX6-1, FOXA2, GLI2, SLC18A2, EN1

Link: https://www.wikipathways.org/pathways/WP2855.html
